# exopolyphosphatase activity

Organism: Candida dubliniensis CD36
Source: Gene Ontology annotations
Aspect: molecular function
Evidence codes: IEA electronic annotation

Catalysis of the reaction: polyphosphate(n) + H2O = polyphosphate(n-1) + phosphate.

Genes annotated directly (1):
- SIW14 (putative tyrosine protein phosphatase): enables, IEA

Identifier: GO:0004309
Parent terms: is a pyrophosphatase activity
